transmembrane receptor protein serine/threonine kinase binding
Homo sapiens, Harmonizome dataset GO Molecular Function Annotations 2023

Interacting selectively and non-covalently with a receptor that spans a cell membrane and possesses protein serine/threonine kinase activity. (Gene Ontology, GO_0070696)

Link: http://amigo.geneontology.org/amigo/term/GO:0070696
Set type: molecular function
Association: gene-molecular function associations from curated gene annotations
Measurement: association by literature curation

Genes (11):
SCUBE3, BMP5, BMP4, GDF2, BMP3, BMP2, SRC, PYCARD, CDH5, ELAPOR2, BMP6
